# layer 3 of VPrP cortex

Organism: Mus musculus (genes given as human orthologs)
Source: Harmonizome dataset Allen Brain Atlas Adult Mouse Brain Tissue Gene Expression Profiles
Set type: tissue
Association: gene-tissue associations by differential expression of gene across tissues
Measurement: gene expression by in situ hybridization

High expression (204):
TAFA2 CCNE1 FUT2 NEGR1 RRAD SELENOW MAP2 SNCB NMT2 HS3ST1 NR0B1 CNTN5 SPEG CABP2 SLC30A3 PIP4K2C TRIM50 EPHA10 LANCL2 KCTD11 ARPP21 PDZRN3 SLC35A4 SIGLEC10 LIPG
SLC22A1 PHYHIPL TFEC DKK2 RTN4 PSMB5 PEX11G PAWR PLXND1 CS C1QTNF4 GAL3ST3 PCSK9 TRIM9 IDH3A CMPK1 TAS2R31 C12orf71 CENPT AP2M1 ST14 MTARC2 DOCK3 TYROBP PPFIBP1
PID1 NIFK DDA1 DNAJC10 ZNF830 EPHA3 RTN1 HRAS PDE6B CSRNP2 PTPN6 TENM4 ELK3 ROBO2 TXNDC15 ZFAND5 FEM1A PEX5 TSPAN13 ARL6IP5 GLB1L2 GREM2 HDAC2 PPP2CA MBLAC2
CNGA1 FBXO34 ERC2 GUCY1A2 CPXCR1 PRKCQ ZNF148 BCL7C HMGCR TMEM120B TNFRSF8 PRKCI KCNJ4 NDRG4 STMN1 MUC20 TCTN3 CASP3 NANOS2 PHF21B CRACR2A ZNF410 C10orf62 MICAL1 ATOH8
CLEC7A TUSC2 IRAG2 PPP2R2C A1CF JDP2 VSTM2B MN1 QSOX2 NPEPL1 FARP1 CCKBR SLC22A24 YPEL5 GARIN2 TSSK2 TRIM60 BBIP1 MXD4 KICS2 SLC35E1 CDIPT CD19 TWIST1 TSNAX
FBXL6 SNX18 NVL MELK LMO7 SBSN ADAMTS8 EPHA5 OXTR WDR45B UBE2Q1 PABPN1L LRRC57 SLC17A4 DAB1 ATP5F1D RARB IL12A KRT24 SLC15A1 POP5 SLITRK4 ASCC2 NSUN5 CARM1
GNB5 ROR2 PROZ SLC2A10 TSPEAR WDR19 SNRPB2 ENTPD1 PTN PODNL1 PLD3 VMP1 HSBP1 ADORA2B TFF3 STX1A TAS2R42 FBXO45 RPRM AP3M2 ARHGEF2 DLG1 DNAJB5 MYH3 HAS2
PFKP SF3B5 OTUD6A SORBS2 CPPED1 PPP1R1B NAGK SORCS2 SCGB3A2 DISC1 ACKR1 PRKAR2B GASK1A PACSIN1 MCEE SLC26A1 FRZB ACTG1 OAZ3 GPATCH1 LARS1 DHRS3 UBQLN4 TOMM70 MZB1
ITGAV GIPC1 GPRIN3 SMIM8

Low expression (315):
HYCC2, FANCC, SLC16A3, MAEL, TNFSF13B, RNF212, AP5B1, MTUS2, ARMH1, OGG1, UBE2U, GUCY2C, C1orf50, ATP7A, SUN3, AMBN, GJB6, ZNF559-ZNF177, SYT8, COL4A6, MTHFD1, CETN1, HEMK1, IFNK, DNAH5,
TIE1, KNDC1, ITGB3BP, ICMT, CFAP65, ARHGAP12, GP2, GNRHR, KCNJ8, SLC25A31, CRYGN, LGALS3BP, C5orf63, GIP, DIO1, NKAIN3, CXXC4, MAVS, ATP7B, TAS2R13, TTC38, ITGA8, PALS1, PRRG4, CXCL6,
NLRP3, EMB, SLC25A34, PHLDB2, SPAST, GFRAL, ADGRV1, ENDOG, PROM2, AICDA, SLC1A7, LY6G5B, AHNAK, CLDN4, TLR7, KRT34, IL27RA, PALS2, OR52B2, OR3A3, C2CD4A, RERE, SYTL3, LGI4, TMEM190,
ACADL, TRMU, EPCIP, MAP3K1, KRTDAP, SVOPL, HCCS, PRLR, TAFAZZIN, LIG3, TMEM41A, MPI, IQSEC1, ITIH3, PAQR6, TEAD1, HYKK, LVRN, INSL6, DNAH12, TMEM232, NRBP1, NID1, RGS9BP, RTTN,
MRPS11, ANXA9, TM9SF4, HYAL4, USP51, LCN9, OR51S1, AVPR2, CES4A, OR1M1, PLG, OR51E1, CD63, SPZ1, KRT81, PRKRA, PRSS41, ZPBP, PSMD5, TSPAN8, STIP1, LAPTM4A, KCTD5, NUPR2, SPARCL1,
AGO3, DDX55, MEX3C, CCDC120, CAVIN1, GHRH, SPTLC3, TAF9B, CYP4F2, ZNF778, CD151, SMC6, CD55, RUSF1, SERPINB7, SALL4, GRK4, CTIF, RP1, KNTC1, FGF17, AIFM3, TOMM34, ZFP91, OR52J3,
PILRA, OSTN, BLOC1S5, PLA2G12A, CTRC, TKTL1, GPC6, TPD52L2, ERMARD, ETNPPL, GGACT, ONECUT1, WNT2B, ECI1, WDR41, CABYR, RPE65, KCTD8, CDH1, SOX13, TSC22D3, TTC4, RAPGEF6, METTL15, SEC31B,
AGBL1, CDKN3, NTN4, AKAP12, PCDHB2, PSME3, PARVA, ABHD10, HCN4, GFER, EBF3, HTR2B, TP53BP2, DSG3, CMTM8, ODF4, RWDD2A, PGGHG, METTL26, GPSM3, PCDHGA2, NKAIN4, MTRFR, CCDC61, PLA2G1B,
SLC25A10, ABCA1, GNPDA2, RAC3, PTGFR, HPGD, CA13, LCAT, CSHL1, SPSB2, ANKRD55, GPLD1, FAM174A, FSIP1, CDCA4, CASP9, CCDC18, MYB, SLC39A13, A3GALT2, PAK4, NOTCH2, ZNF24, ANKRD22, RPRD1B,
SEMA3D, GALE, SCNM1, FABP12, MSTO1, ATP11A, CLK1, EPHB3, MB21D2, ZNF566, CCL25, PREX2, EYA4, NEMP1, ACSM4, NCAPG, PAQR8, NDUFA1, RDM1, PCYT1A, LRRC3C, PYGB, LPXN, SPTSSB, RNASE2,
ARHGAP6, TPCN2, HP, TSPAN12, PUDP, RPS15A, PPIE, CDH19, ZCCHC24, TMEM145, ANO10, CLDN17, PLA2G4A, ADIPOR2, FAM163A, HPSE2, ZNF622, WNT6, FCHSD2, TPRA1, ZNRF4, SLC35E4, ADGB, MCM8, HJURP,
NCR1, SERPINF1, SSBP1, AK4, MED18, SFXN5, RRAS, NBEAL2, PLCB4, NAGS, RPS17, OXLD1, FAIM2, LOC102723899, FAM193A, DYDC2, PRKAA1, C4orf46, FAIM, C8orf58, SAXO6, PCM1, INTS11, CREBL2, STK36,
TBCB, PKN3, EVA1B, AZIN2, LOC101929327, PSMF1, DNAJC5G, RPTN, LMF1, FAU, ATP13A2, ITGA2, THEM4, PCOLCE, EPAS1
